Kinase: FLT3 (fms related receptor tyrosine kinase 3)
Species: Homo sapiens
Database: KEA3, PhosphoSitePlus 2021 library
Content: substrates from PhosphoSitePlus

Substrates (2):
FLT3, PDK1
